Panuveitis
Homo sapiens, DisGeNET, all sources

UMLS: C0030343
Class: Disease or Syndrome

Score 0.1 to 0.3 (1):
IFNG

Score below 0.1, mostly text-mined (12):
- TNF (tumor necrosis factor)
- GEM (GTP binding protein overexpressed in skeletal muscle)
- CFH (complement factor H)
- HLA-DRB1 (major histocompatibility complex, class II, DR beta 1)
- IL6 (interleukin 6)
- IL10 (interleukin 10)
- IL17A (interleukin 17A)
- KIR3DL1 (killer cell immunoglobulin like receptor, three Ig domains and long cytoplasmic tail 1)
- MYP2 (myopia 2 (high grade, autosomal dominant))
- CCL2 (C-C motif chemokine ligand 2)
- UACA (uveal autoantigen with coiled-coil domains and ankyrin repeats)
- NOD2 (nucleotide binding oligomerization domain containing 2)
